TIGD4
Homo sapiens, Harmonizome dataset NURSA Protein-Protein Interactions

tigger transposable element derived 4. The protein encoded by this gene belongs to the tigger subfamily of the pogo superfamily of DNA-mediated transposons in humans. These proteins are related to DNA transposons found in fungi and nematodes, and more distantly to the Tc1 and mariner transposases. They are also very similar to the major mammalian centromere protein B. The exact function of this gene is not known. [provided by RefSeq, Jul 2008] (NCBI Entrez Gene Database, 201798)

Link: http://www.ncbi.nlm.nih.gov/gene/201798
Set type: interacting protein
Association: protein-protein associations by co-occurrence of proteins in complexes recovered using IP-MS
Measurement: protein complex by immuno-precipitation followed by mass spectrometry

Genes (6):
- MTUS1 (microtubule associated scaffold protein 1)
- WDHD1 (WD repeat and HMG-box DNA binding protein 1)
- HMBOX1 (homeobox containing 1)
- MDH1B (malate dehydrogenase 1B)
- HECTD3 (HECT domain E3 ubiquitin protein ligase 3)
- RAB38 (RAB38, member RAS oncogene family)
